# anaphase-promoting complex (GO:0005680)

Organism: Caenorhabditis elegans
Source: WormEnrichr library GO Cellular Component GeneRIF
Set type: genes linked to the term through PubMed papers that mention both

Genes (32):
apc-2, bub-1, bub-3, cav-1, cdc-26, cdk-1, cul-2, cyb-3, dhc-1, efl-1, egg-3, emb-1, etc-1, F47G4.4, fzr-1, fzy-1, ify-1, klc-2, let-70, lin-35, mat-3, mdf-1, mdf-2, mei-1, rab-6.1,
san-1, sas-5, tra-1, uba-1, ubc-18, zyg-11, zyg-9
